# hsa-miR-9

Organism: Homo sapiens
Source: miRecords validated targets

Validated targets (8):
- BACE1 (beta-secretase 1): PMID 18434550
- CAMTA1 (calmodulin binding transcription activator 1): PMID 21857646
- CDH1 (cadherin 1): PMID 20173740
- FOXO1 (forkhead box O1): PMID 20028871
- NFKB1 (nuclear factor kappa B subunit 1): PMID 19702828
- NTRK3 (neurotrophic receptor tyrosine kinase 3): PMID 17483472
- PRDM1 (PR/SET domain 1): PMID 18583325
- REST (RE1 silencing transcription factor): PMID 19118166
